microRNA set: GO0070273 phosphatidylinositol 4 phosphate binding
Species: Homo sapiens
Database: miEAA, miRWalk GO mature

microRNAs (9):
- hsa-miR-148a-3p
- hsa-miR-148b-3p
- hsa-miR-21-5p
- hsa-miR-335-5p
- hsa-miR-331-3p
- hsa-miR-1-3p
- hsa-miR-130b-3p
- hsa-miR-125b-5p
- hsa-miR-19b-3p
